complement activation, alternative pathway
Macaca mulatta, Gene Ontology annotations

Any process involved in the activation of any of the steps of the alternative pathway of the complement cascade which allows for the direct killing of microbes and the regulation of other immune processes.

Identifier: GO:0006957
Synonyms: complement cascade, alternative pathway
Parent terms: is a complement activation; is a innate immune response
Aspect: biological process
Evidence codes: IBA biological aspect of ancestor; IEA electronic annotation

Genes annotated directly (1):
- CFB (complement factor B): involved in, IEA; IBA

Genes annotated directly: involved in, IEA (5):
- CFD (complement factor D)
- CFH (complement factor H)
- CFP (complement factor properdin)
- CR1 (complement C3b/C4b receptor 1)
- CR2 (complement C3d receptor 2)
